Organism: Macaca mulatta
Source: Gene Ontology annotations
Aspect: molecular function
Evidence codes: IBA biological aspect of ancestor; IEA electronic annotation

Genes annotated directly (2):
- RTCB: enables, IEA; IBA
- TSLIG1: contributes to, IEA

GO term: RNA ligase (GTP) activity
Catalysis of the joining of an RNA with 3'-phosphate or 2',3'-cyclic-phosphate ends to an RNA with 5'-hydroxy ends according to either (i) a 3'-end 3'-phospho-ribonucleotide-RNA + a 5'-end dephospho-ribonucleoside-RNA + GTP = a ribonucleotidyl-ribonucleotide-RNA + diphosphate + GMP; or (ii) a 3'-end 2',3'-cyclophospho-ribonucleotide-RNA + a 5'-end dephospho-ribonucleoside-RNA + GTP + H2O = a ribonucleotidyl-ribonucleotide-RNA + diphosphate + GMP + H+.
Identifier: GO:0170057
Synonyms: 3'-phosphate/5'-hydroxy nucleic acid ligase activity
Parent terms: is a RNA ligase activity
